Organism: Homo sapiens
Source: MSigDB 2026.2.Hs, Human Phenotype Ontology

Members (79):
ABCD3, ADSS1, ANO5, ANXA11, ATP7B, BAG3, BICD2, BIN1, CHCHD10, COL12A1, COL6A1, COL6A2, COL6A3, COQ7, CPOX, CRPPA, DMD, DMXL2, DNM2, DST, DYNC1H1, DYSF, EMD, FHL1, FLNC,
GDAP1, GNE, HEXB, HMBS, HMGCR, HNRNPA1, HNRNPA2B1, HSPB8, HSPG2, JAG2, JPH1, LAMA2, LIPE, LMNA, MB, MFN2, MLIP, MORC2, MTMR14, MYF6, MYH7, NEFL, PHKA1, PIGN, POGLUT1,
POLG, POLG2, POPDC3, REEP1, RRM2B, RTN2, RYR1, SBF2, SCN4A, SECISBP2, SLC25A4, SMN1, SMPX, SNUPN, SORD, SPG11, SPTAN1, SYNE1, SYNE2, TCAP, TMEM43, TNNT1, TRIM32, TTN, TUBA4A,
TWNK, VCP, VMA21, VWA1

Gene set: HP_PROXIMAL_LOWER_LIMB_MUSCLE_WEAKNESS
Proximal lower limb muscle weakness. A lack of strength of the proximal muscles of the legs. [https://orcid.org/0000-0002-0736-9199]
Exact source: HP:0008994
